ribosome biogenesis
Homo sapiens, Harmonizome dataset GO Biological Process Annotations

A cellular process that results in the biosynthesis of constituent macromolecules, assembly, and arrangement of constituent parts of ribosome subunits; includes transport to the sites of protein synthesis. (Gene Ontology, GO_0042254)

Link: http://amigo.geneontology.org/amigo/term/GO:0042254
Set type: biological process
Association: gene-biological process associations from curated gene annotations
Measurement: association by literature curation

Genes (28):
- AATF (apoptosis antagonizing transcription factor)
- BOP1 (BOP1 ribosomal biogenesis factor)
- DROSHA (drosha ribonuclease III)
- EBNA1BP2 (EBNA1 binding protein 2)
- GNL1 (G protein nucleolar 1)
- GNL2 (G protein nucleolar 2)
- GNL3 (G protein nucleolar 3)
- GNL3L (G protein nucleolar 3 like)
- GTPBP10 (GTP binding protein 10)
- GTPBP4 (GTP binding protein 4)
- ISG20L2 (interferon stimulated exonuclease gene 20 like 2)
- LSG1 (large 60S subunit nuclear export GTPase 1)
- MRPL10 (mitochondrial ribosomal protein L10)
- MRPL36 (mitochondrial ribosomal protein L36)
- MRTO4 (MRT4 homolog, ribosome maturation factor)
- MTG2 (mitochondrial ribosome associated GTPase 2)
- NAF1 (nuclear assembly factor 1 ribonucleoprotein)
- NOA1 (nitric oxide associated 1)
- RIOX2 (ribosomal oxygenase 2)
- RPL7A (ribosomal protein L7a)
- RPLP0 (ribosomal protein lateral stalk subunit P0)
- RPS18 (ribosomal protein S18)
- RRN3 (RNA polymerase I transcription factor RRN3)
- RRS1 (regulator of ribosome synthesis 1)
- RSL24D1 (ribosomal L24 domain containing 1)
- SNU13 (small nuclear ribonucleoprotein 13)
- SURF6 (surfeit 6)
- ZNHIT6 (zinc finger HIT-type containing 6)
